Organism: Homo sapiens
Source: miEAA, miRTarBase mature

microRNAs (1):
- hsa-miR-98-5p

microRNA set: LRFN4
